Organism: Mus musculus
Source: miEAA, NPInter precursor

microRNAs (1):
mmu-mir-34a

microRNA set: circRNA.2837
